Organism: Saccharomyces cerevisiae
Source: YeastEnrichr library GO Molecular Function 2018
Set type: genes annotated to a Gene Ontology molecular function

Genes (22):
- MCM1 (transcription factor MCM1)
- LEU3 (leucine-responsive transcriptional regulator LEU3)
- SKO1 (Sko1p)
- NRG1 (transcriptional regulator NRG1)
- GIS1 (histone demethylase GIS1)
- PHO4 (phosphate-sensing transcription factor PHO4)
- UME6 (DNA-binding transcriptional regulator UME6)
- FKH2 (forkhead family transcription factor FKH2)
- ASH1 (DNA-binding transcription repressor ASH1)
- MIG1 (transcription factor MIG1)
- RIM101 (alkaline-responsive transcriptional regulator RIM101)
- ERT1 (Ert1p)
- MIG3 (Mig3p)
- FKH1 (forkhead family transcription factor FKH1)
- RPH1 (Rph1p)
- NRG2 (Nrg2p)
- GSM1 (Zn(II)2Cys6 transcription factor GSM1)
- SUM1 (Sum1p)
- FAP1 (Fap1p)
- ROX1 (Rox1p)
- CBF1 (Cbf1p)
- MIG2 (Mig2p)

Gene set: transcriptional repressor activity, RNA polymerase II core promoter proximal region sequence-specific binding (GO:0001078)
